CSNK1E (casein kinase 1 epsilon)
Homo sapiens, KEA3, STRING library

Content: functional partners from STRING

Associated proteins (1230):
A1BG-AS1, AAK1, AANAT, ABCB1, ABCB11, ABCB4, ABCB5, ABL1, ACACA, ACBD7, ACLY, ACTA1, ACTA2, ACTB, ACTC1, ACTG1, ACTG2, ACTR1A, ACVR1B, ADAM22, ADCYAP1, ADIPOQ, ADORA2A, ADORA2B, ADRA1A,
ADRA1B, ADRA1D, ADRA2A, ADRA2C, ADRB1, ADRB2, AGO1, AGO2, AGO3, AGO4, AGPAT3, AHCYL1, AHCYL2, AHI1, AJUBA, AK7, AKAP9, ALAS1, ALKBH8, ALMS1, ALYREF, ANAPC1, ANAPC5, ANK1, ANKK1,
ANKLE2, ANKRD40, ANKRD49, ANKRD6, AP1B1, AP2B1, AP3B1, AP3B2, AP4B1, APC, APH1A, APH1B, APOL4, AQP1, AQP4, AR, ARHGAP27, ARHGEF10L, ARHGEF5, ARL6IP1, ARNT, ARNT2, ARRB1, ARRB2, ASAP1,
ASF1A, ASMT, ASPM, ATG4A, ATG4B, ATG4C, ATG4D, ATG9A, ATM, ATP6V1D, ATR, AURKA, AURKB, AURKC, AVEN, AXIN1, AXIN2, B9D1, B9D2, BAIAP2, BANF1, BANF2, BCAS1, BDNF, BHLHE40,
BHLHE41, BICC1, BID, BLM, BMAL1, BMAL2, BMP2K, BMP7, BMS1, BORA, BORCS5, BRD4, BRD8, BTAF1, BTBD9, BTNL3, BTRC, BUD23, BYSL, C2CD3, CACNG2, CALM1, CALM2, CALM3, CAMKK1,
CAMKK2, CAPN3, CAPN6, CC2D2A, CCDC86, CCNA1, CCNA2, CCNB1, CCND1, CCP110, CCT8, CDC34, CDC42, CDC7, CDH1, CDH13, CDH3, CDK1, CDK10, CDK11A, CDK11B, CDK14, CDK15, CDK16, CDK17,
CDK18, CDK2, CDK3, CDK4, CDK5, CDK5RAP2, CDK6, CDK8, CDKL5, CECR2, CELSR3, CENPA, CEP131, CEP135, CEP152, CEP162, CEP164, CEP192, CEP250, CEP290, CEP41, CEP43, CEP57, CEP63, CEP70,
CEP72, CEP76, CEP78, CEP83, CEP89, CEP97, CETN2, CHEK1, CHEK2, CHKA, CHKB, CHRNA2, CHRNA3, CHRNA4, CHRNA5, CHRNA6, CHRNB2, CHRNB4, CHUK, CIMAP3, CKAP5, CLASP1, CLK1, CLK4, CLOCK,
CLSPN, CLTC, CNBD2, CNNM2, CNNM4, CNTRL, COL20A1, COL2A1, COMT, COPB1, CPAP, CPSF1, CREB1, CREBBP, CREG1, CREM, CRY1, CRY2, CRYBA1, CRYBA2, CRYBB1, CRYM, CSAD, CSNK1A1, CSNK1A1L,
CSNK1D, CSNK2A1, CSNK2A2, CSNK2A3, CSNK2B, CSPP1, CST8, CTNNB1, CTNND1, CUL1, CUL2, CUL5, CWC27, CYFIP1, CYSLTR1, DAAM1, DAB2IP, DACT2, DACT3, DBF4, DBF4B, DBNDD2, DBNL, DBP, DBT,
DCAF13, DCHS1, DCHS2, DCP2, DCTN2, DCTN3, DDX1, DDX10, DDX17, DDX18, DDX21, DDX27, DDX31, DDX39A, DDX39B, DDX3X, DDX4, DDX43, DDX47, DDX49, DDX5, DDX50, DDX51, DDX52, DDX53,
DDX54, DDX55, DDX59, DDX6, DELEC1, DENND1B, DENND2D, DENND4A, DEPDC1, DEPDC7, DGKA, DHX15, DHX16, DHX37, DHX38, DIPK1C, DPH3, DRC10, DRC7, DRD1, DRD2, DRD3, DRD4, DRD5, DRICH1,
DTD1, DUSP1, DUSP5, DUSP6, DUSP7, DUSP9, DVL1, DVL2, DVL3, DYNC1H1, DYNC1I2, DYNLL1, DYRK1A, DYRK1B, DYRK2, DYRK3, DYRK4, DZIP3, E2F1, EDC3, EGF, EGFR, EIF2AK1, EIF2AK4, EIF3E,
EIF3H, EIF4A1, EIF4A2, EIF4E, EIF5B, EIF6, ELOB, ELP1, ELP2, ELP3, EMG1, ENTREP2, ENY2, EP300, EPS15, EPS15L1, ESPL1, ESR1, ESR2, ESYT3, ETV6, EXOC7, EXOSC6, FAAH, FADS1,
FADS2, FAM110B, FAM110C, FAM199X, FARP2, FASTKD4, FAT1, FAT3, FAT4, FAU, FBF1, FBL, FBXL13, FBXL15, FBXL3, FBXL7, FBXO11, FBXO42, FBXO8, FBXW11, FBXW4, FBXW7, FCF1, FILIP1L, FJX1,
FKBPL, FLII, FLT4, FMR1, FOXO1, FOXO3, FOXO4, FOXO6, FRAT1, FUT1, FXR1, FXR2, FZD1, FZD10, FZD2, FZD3, FZD4, FZD5, FZD6, FZD7, FZD8, FZD9, GAB1, GABBR1, GABRE,
GADD45A, GADL1, GAK, GAL, GALR3, GAPDH, GAPVD1, GATA1, GHRHR, GJA1, GLI1, GLI2, GLI3, GNA11, GNAQ, GNB1, GNB2, GNB3, GNB4, GNB5, GPHN, GPLD1, GPR149, GPS1, GRID2IP,
GRK2, GRK3, GSK3A, GSK3B, GSTCD, GTF2B, GYS1, GYS2, H2BC21, H3-3A, H3-3B, H3-4, H3-5, H3-7, H3C1, H3C10, H3C11, H3C12, H3C13, H3C14, H3C15, H3C2, H3C3, H3C4, H3C6,
H3C7, H3C8, H4C1, H4C11, H4C12, H4C13, H4C14, H4C15, H4C16, H4C2, H4C3, H4C4, H4C5, H4C6, H4C7, H4C8, H4C9, HAUS1, HAUS2, HAUS3, HAUS4, HAUS5, HAUS6, HAUS7, HAUS8,
HCRT, HCRTR2, HDAC1, HEATR1, HELT, HES1, HES2, HES3, HES4, HES6, HES7, HEY1, HEY2, HEYL, HFE, HIPK1, HIPK2, HIPK3, HLF, HMMR, HMOX1, HMOX2, HNF4A, HRAS, HSF2,
HSF5, HSP90AA1, HSP90AB1, HSPA8, HTR1B, HTR1E, HTR2A, HTR2C, HTR3B, HTT, IFT80, IGF2BP1, IGSF11, IKBKB, IKBKE, IL2RB, IL4R, ILKAP, IMP3, IMP4, INS, IQCB1, IQCK, IRF3, ITPKA,
ITPKB, ITPRID2, ITSN1, ITSN2, JAK3, JKAMP, JUN, KAT6A, KAT6B, KCNS1, KCNV2, KCTD19, KDR, KIAA0753, KIF11, KIF18A, KIF1B, KIF24, KIF27, KIF7, KLC3, KLF10, KLHDC1, KLHDC10, KLHDC2,
KLHDC3, KLHDC9, KLHL30, KLHL42, KRABD5, KRAS, KRR1, KTI12, LATS1, LATS2, LBX1, LEF1, LEKR1, LEP, LPIN1, LPP, LRP5, LRP6, LRRC14, LRRFIP2, LRRK2, LSM8, LTV1, MAD2L1, MAN2C1,
MAOA, MAOB, MAP2K5, MAP2K6, MAP3K14, MAP3K19, MAP4, MAPK1, MAPK10, MAPK11, MAPK12, MAPK14, MAPK15, MAPK3, MAPK8, MAPK9, MAPRE1, MAPRE2, MAPRE3, MAPT, MARK4, MARVELD1, MAST1, MAVS, MCC,
MDM2, MEIS1, MEMO1, MITF, MKS1, MLLT3, MLXIP, MOCS3, MON1A, MON1B, MPHOSPH10, MRGPRF, MRPL15, MRPL20, MRPL24, MRPL48, MRTFA, MS4A8, MT-CO3, MTA2, MTNR1A, MTNR1B, MTOR, MTSS2, MYB,
MYC, MYCN, MYH11, MYH6, MYH9, MYO5B, MYO9A, MZT1, MZT2A, MZT2B, NALCN, NAMPT, NAXE, NCAPH, NCOA1, NCOA2, NCOA3, NCOR2, NDE1, NDFIP2, NEDD1, NEDD9, NEK2, NEK9, NF1,
NFIL3, NFKBIA, NFYA, NFYB, NINL, NKD1, NKD2, NKTR, NLE1, NLK, NLRP1, NLRP9, NME7, NMNAT2, NOB1, NOC4L, NOCT, NOL11, NOL4, NOL6, NONO, NOP14, NOP56, NOP58, NOXRED1,
NPAS1, NPAS2, NPHP1, NPHP4, NR1D1, NR1D2, NR3C1, NR4A2, NSUN2, NUDT1, NUDT14, NUMA1, NXF2, OCLN, ODF2, OFD1, OPN4, OPRD1, OPRK1, OPRM1, OPTN, PACS1, PAFAH1B1, PARM1, PASK,
PATL1, PATL2, PBK, PCCB, PCDH9, PCDHA1, PCDHB3, PCM1, PCNA, PCNT, PCYT1A, PCYT1B, PCYT2, PDCD11, PDCD4, PDE4A, PDE4DIP, PDIK1L, PER1, PER2, PER3, PEX14, PHF20L1, PI4KB, PIK3C2B,
PIK3C2G, PIK3CA, PIK3CB, PIKFYVE, PIP4K2A, PIP4K2B, PIP4K2C, PIP5K1A, PIP5K1B, PIP5K1C, PIP5KL1, PIWIL3, PKD2, PKIB, PKN1, PKN2, PKN3, PLCB4, PLCL1, PLEKHG3, PLK1, PLK4, PMCH, PMM1, PMM2,
PNO1, POLDIP3, POLL, POLR1A, POLR1F, POLR2A, POLR3A, POLR3E, POMC, POTEE, POTEF, POTEI, POTEJ, PP2D1, PPEF1, PPEF2, PPIA, PPIAL4A, PPIAL4D, PPIAL4F, PPIAL4G, PPID, PPIF, PPIG, PPIH,
PPIL2, PPIL4, PPIL6, PPM1A, PPM1B, PPM1D, PPM1E, PPM1F, PPM1K, PPM1L, PPP1CA, PPP1CB, PPP1CC, PPP1R16A, PPP1R16B, PPP1R1B, PPP2CA, PPP2CB, PPP2R1A, PPP2R1B, PPP2R2A, PPP2R2B, PPP2R2C, PPP2R2D, PPP2R5A,
PPP2R5B, PPP2R5C, PPP2R5D, PPP2R5E, PPP3CA, PPP3CB, PPP3CC, PPP4C, PPP5C, PPP5D1P, PPP6C, PPP6R1, PPP6R2, PPP6R3, PRDX4, PREB, PRICKLE1, PRICKLE2, PRICKLE3, PRICKLE4, PRKAA1, PRKACA, PRKACB, PRKACG, PRKAG3,
PRKAR1A, PRKAR1B, PRKAR2A, PRKAR2B, PRKCE, PRKCH, PRKD2, PRKG1, PRKG2, PRL, PRMT5, PRPSAP1, PRUNE1, PSEN1, PSEN2, PSENEN, PSMD2, PSTK, PTBP3, PTEN, PTGIR, PTK7, PTPRD, PUF60, PUM1,
PWP2, RAB11A, RAB12, RAB1A, RAB1B, RAB26, RAB3IP, RAB8A, RABEP2, RABEPK, RAC3, RAI1, RANBP2, RARA, RASA1, RASAL2, RASAL3, RASIP1, RBM14-RBM4, RBM4, RBM4B, RCAN3, RCL1, RELA, REST,
REV1, RGP1, RGS1, RGS10, RGS11, RGS12, RGS13, RGS14, RGS16, RGS17, RGS18, RGS19, RGS2, RGS20, RGS21, RGS3, RGS4, RGS5, RGS6, RGS7, RGS8, RGS9, RHBDD1, RHBDL2, RHOU,
RIOK1, RIOK2, RIOK3, RIPK4, RNASEL, RNF220, RNF43, ROR1, ROR2, RORA, RORB, RORC, RPA1, RPAP3, RPGRIP1L, RPP14, RPP21, RPP25, RPP30, RPP38, RPP40, RPS10, RPS11, RPS12, RPS13,
RPS14, RPS15, RPS15A, RPS16, RPS17, RPS18, RPS19, RPS2, RPS20, RPS21, RPS23, RPS24, RPS25, RPS26, RPS27, RPS27A, RPS27L, RPS28, RPS29, RPS3, RPS3A, RPS4X, RPS5, RPS6, RPS6KB1,
RPS6KB2, RPS7, RPS8, RPS9, RPSA, RRP12, RRP36, RRP7A, RRP9, RWDD3, RXRA, RYK, SACK1B, SACK1D, SACK1G, SACK1H, SAE1, SAR1A, SAR1B, SAV1, SCLT1, SCRN1, SDCCAG8, SEC13, SEC14L1,
SEC16A, SEC23A, SEC23B, SEC24A, SEC24B, SEC24C, SEC24D, SEC31A, SEC31B, SENP3, SEPTIN2, SERINC2, SET, SETSIP, SFI1, SFN, SFRP1, SFRP4, SGK2, SGSM1, SIM1, SIPA1L1, SIRAL2, SIRT1, SIRT2,
SKOR1, SKP1, SKP2, SLC18A2, SLC1A1, SLC1A2, SLC1A3, SLC1A6, SLC1A7, SLC2A10, SLC2A12, SLC2A13, SLC2A6, SLC2A8, SLC36A1, SLC6A1, SLC6A2, SLC6A3, SLC6A4, SLC9A9, SMAP1, SMARCD1, SMC1A, SMC1B, SMC3,
SMO, SNAP25, SNAPIN, SNRPF, SNU13, SNX22, SNX24, SOCS3, SOD1, SOD3, SOX9, SPATA20, SPATA32, SPOP, SPPL2B, SRARP, SSMEM1, SSNA1, SSTR1, SSTR2, SSTR3, SSTR5, STK11, STK16, STK24,
STK3, STK36, STK38, STK4, STOML3, STOX2, STX1A, SUDS3, SUFU, SYNGAP1, SYNJ2BP, SYT1, TAB1, TAF1, TAF1L, TAF9, TAFAZZIN, TBC1D22A, TBC1D24, TBL1X, TBL3, TCF7L1, TCP11L2, TCTN1, TCTN2,
TCTN3, TDG, TDRD12, TDRD5, TDRKH, TEF, TEN1-CDK3, TERF2IP, TGFBRAP1, TH, THOC1, TIAM1, TIMELESS, TIPIN, TLE5, TLK1, TLK2, TMEM127, TMEM165, TMEM216, TMEM67, TNS2, TOMM22, TP53, TP53BP1,
TP53RK, TPD52L3, TPH1, TPH2, TPR, TPX2, TRA2A, TRAF3, TRAPPC9, TRIB2, TRIM3, TRIP6, TRMT112, TRMU, TRRAP, TSC22D2, TSPYL1, TSPYL2, TSPYL4, TSPYL5, TSPYL6, TSR1, TSSK3, TTBK2, TTK,
TUBA1A, TUBA1B, TUBA1C, TUBA3C, TUBA3D, TUBA3E, TUBA4A, TUBA8, TUBAL3, TUBB, TUBB1, TUBB2A, TUBB2B, TUBB4A, TUBB4B, TUBB6, TUBB8, TUBB8B, TUBD1, TUBE1, TUBG1, TUBG2, TUBGCP2, TUBGCP3, TUBGCP4,
TUBGCP5, TUBGCP6, TUT1, UBE2I, UBE2S, UBE3A, UBR1, UBR2, UBXN7, UCK1, UCK2, UCKL1, UCN2, UNC45A, USO1, USP10, USP2, USP21, USP39, USP8, USP9X, UTP11, UTP14A, UTP14C, UTP15,
UTP18, UTP20, UTP25, UTP3, UTP4, UTP6, VAMP7, VANGL1, VANGL2, VIPR2, VPS11, VPS13B, VPS16, VPS18, VPS39, VPS41, WDR3, WDR36, WDR43, WDR46, WDR5, WDR64, WDR75, WDR90, WEE1,
WEE2, WIF1, WNT1, WNT3, WNT3A, WNT4, WNT5A, WWC1, WWC3, WWTR1, XPNPEP3, YAP1, YBX1, YEATS4, YIF1A, YIF1B, YJEFN3, YME1L1, YWHAB, YWHAE, YWHAG, YWHAH, YWHAQ, YWHAZ, ZFP30,
ZMYM6, ZNF286B, ZNF362, ZNF618, ZSWIM8
